EVX2 (even-skipped homeobox 2)
Homo sapiens, ChEA3 tissue library, adipose

Content: genes co-expressed with the factor in samples of this tissue

Co-expressed genes (300):
CLIC3, KRT16P4, ACAN, METTL21C, TRPV4, THY1, TMEM59L, RP11-751L19.1, RPL31P41, RP11-432M8.17, HAPLN3, OR10A6, TCEAL3, RPL7AP12, RPS4XP3, GAPDHP64, CST1, LOX, MDGA1, CRLF1, FAM90A8, FAM90A18, FAM90A19, MEIS3, FBLN5,
NPAS1, PRKD1, ZIC4, MFGE8, HMGN2P22, C12orf75, AP000349.1, AP000349.2, ASB5, C9orf50, GPX7, NFU1P2, GRIN2D, MGARP, KB-1183D5.16, CLEC11A, RPL29P19, TPM2, SLC25A38P1, ARID3C, PHETA2, ALPK2, CST2, GGT4P, TRH,
PRAF2, MFAP2, TMED3, PSG4, OXTR, TPT1P7, RPL7P55, PRSS23, TENT5B, PTX3, RCN3, PDIA5, LIPC, TMEM119, SCARF2, TEX13A, CREB3L1, RPSAP4, CNN2, RP11-359H3.1, HCN2, AC226119.4, IFI27L2, SAMTOR, SLC38A4,
DDAH1, ADAMTS2, PDLIM2, TAFA5, RPS27AP1, CERCAM, FAM131B, ADAMTS7, PPIC, ANXA2P1, SGCA, RBMX2P5, GREM1, RP11-147B8.1, TRNP1, RP11-432M8.8, COMP, SLC6A9, SNRPEP10, SRRM3, PODNL1, BRSK1, RP1-161C16.1, ADAMTS7P1, CHST14,
NXN, GAL3ST4, PRR16, FTLP14, KRT18P10, AARD, PGAM4P1, ARSB, PPME1, IGSF23, IFNA11P, MARVELD1, TMEM240, OR7E37P, ITGBL1, RP11-761N21.2, SNAI2, RPS2P48, GS1-600G8.4, CLIP3, BAX, TIMP1, RPL12P6, MTX1LP, KRT18P24,
P3H3, FAM90A9, ADM2, AL590763.16, NT5DC2, UPK2, RP11-420L9.2, EN1, RHCE, TLCD3A, NRSN2, KRT18P28, GARIN5A, COL1A1, RECK, RP11-302B13.1, DOK4, RP11-1099M24.7, HOXC6, RPL3P11, ALDH1L2, GSDME, TPM4, ULBP1, TAX1BP3,
RP11-613M5.2, CTHRC1, TH, RPS3AP42, FBLIM1, MARCHF4, ATP6V1G1P2, FAM90A16, HS6ST1, S100A3, P3H1, CTD-2182N23.1, SBSPON, PRR15, CMKLR2, TGFB1I1, RPL21P40, KRT18P51, P4HA2, LOXL1, GPR176, POPDC1, BASP1, CDC42EP5, HOXC8,
MTHFD2, LTBR, GM2AP2, SHISA4, RPS2, PCDHGB5, NGF, ESPNL, MOCOS, RP11-196G11.1, OSTC, COL5A1, CCDC87, PCOLCE, COL6A1, ZNF425, PGGT1BP2, AADACL4, TIPE3, RPL7AP11, YIF1B, LCN1, B3GNT9, PYCR1, FKBP11,
KDELR1, RPS6KA2, KDELR3, GPX8, HMGB3P17, P3H4, IL17B, NREP, ANO4, EMILIN1, LAYN, PRSS30P, RP11-436H11.1, RAB34, COL3A1, RPL14P1, CHAC1, SLC9D1, SMPD1, SUGCT, CCN2, SSTR1, EXTL1, MINAR1, PGBD3,
RP13-258O15.1, UGT1A8, KRT18P17, MYDGF, VASN, RPS12P2, GRAMD2B, RP11-331H2.4, CCDC74A, NEXN, ANKRD34A, FBLL1, VSTM2L, RP11-69L16.5, CTD-2192J16.15, SBSN, LMO7, AC079250.1, FKBP10, HHIPL1, PSAT1, CSF1, RP11-281O15.5, AB019441.29, SYNDIG1,
LRRC73, CCDC74B, RP11-571M6.15, NUDT11, GARS1, KIF3C, GABRA5, EFEMP2, KRT7, VDR, SNX32, SLC2A10, RPL7AP23, CTC-428G20.1, FHL3, COL1A2, PLIN3, IKBIP, OXCT2, SERPINH1, PCDHGA12, HMGB3P1, RP11-364P2.2, KAZALD1, ULBP2,
CFHR5, FMN2, ERCC2, FN1, CBS, KCNK2, RP4-800G7.1, MCU, OLFML3, CFAP184, DIRAS1, SEC24D, RP11-216M21.4, SEC11B, ANKRD1, EIF1P5, PCDHGA7, BEND6, ECM1, PCDHGA11, SERINC2, SH3GL1, RPSA, DUX4L26, LSP1P2
